Organism: Homo sapiens
Source: miEAA, GO Annotations indirect mature

microRNAs (16):
- hsa-miR-6732-5p
- hsa-miR-193b-3p
- hsa-miR-548s
- hsa-miR-4435
- hsa-miR-588
- hsa-miR-769-5p
- hsa-miR-615-3p
- hsa-miR-6758-5p
- hsa-miR-331-3p
- hsa-miR-193b-5p
- hsa-miR-4716-5p
- hsa-miR-4781-3p
- hsa-miR-197-3p
- hsa-miR-4701-5p
- hsa-miR-3187-3p
- hsa-miR-6856-5p

microRNA set: alpha-galactosidase activity (GO:0004557)
